Pparg
Rattus norvegicus, miEAA, TransmiR Transcription factors precursor

microRNAs (2):
rno-mir-145, rno-mir-329
